Organism: Homo sapiens
Source: Harmonizome dataset GeneRIF Biological Term Annotations
Set type: biological term
Association: gene-biological term associations from literature-supported statements describing functions of genes
Measurement: association by literature curation

Genes (440):
STAT3, CSNK2A1, KCNJ5, ETV4, LRRK2, NFKBIA, GSK3B, PRKCA, LCN2, AIP, EPAS1, BST2, REST, CDA, S100A9, RHOBTB2, PCK1, SLPI, LIMK2, AURKA, INSR, MYC, CASP8, G3BP1, ERCC1,
SLC31A1, MAL, ADAMTS13, MGAT5, KRT18, HMOX1, DNAJC3, ATP1A2, STAT1, APOB, FGFR1, SOCS3, MKNK1, HFE, DEFA5, FASLG, GSTM1, HLA-DQA1, HLA-DQB1, MTOR, KRT8, TRIM5, CD4, RNLS, MMP9,
SERPINF1, APOBEC3H, HSPA5, ABCG2, ERBB4, XIAP, IL21, GLS2, FAS, RAF1, CD34, APOH, SLCO1B3, IL1A, ADAM9, TRIM28, GIPR, BAK1, MGMT, FEZ1, E2F4, BFAR, ACP5, POLR1H, TOP1,
ABCC5, GSTA4, BAG3, KLK3, TNFSF10, PTGER3, IL7R, MGAT4B, F5, MUC4, DVL3, SOCS7, SAMHD1, SHBG, BCAR1, KRAS, SRI, ETS1, TERT, FOXO3, MIR146A, PTK2B, SYCP3, RPS6KA1, IL1RN,
ATM, MUC2, IL4, HDAC3, AGT, TERF2, NOL3, IL6, VDR, CCKBR, BCL2L2, NQO1, GP1BA, PRNP, HGF, TK2, DNMT1, RUNX1, SERPINB3, CALR, HSP90AB1, MSTN, PPARGC1A, SPDEF, PSIP1,
DKK3, VRK1, IFNG, GPI, KRT5, LEP, EIF2A, SNCA, MVP, BRCA1, CD1D, ZNF43, FUT3, CYP24A1, FOXM1, IRS1, VIM, BNIP3, E2F1, MCL1, MRGPRX2, APP, FUT6, ABCC11, IGF1R,
KLF5, PTPA, PPP2CA, CPB2, TUBB3, INPP5D, NPHS1, POLK, CYP11B2, EIF4E, MECOM, SAA1, SOX2, ASAH1, FLT4, ALCAM, ABCC4, MDK, TLR4, ERBB2, CTCF, HPSE, CLU, ERLIN2, NF1,
RCAN1, NOTCH1, DKK1, BHMT, BASP1, MIR221, HABP2, PRSS3, NOS3, ABL1, CDH1, NEWENTRY, BDNF, MX1, FADD, PTP4A3, MIR23B, MAPK3, JAK2, FKBP4, THRB, RPL6, USP9X, ADAM12, CHEK1,
GLI2, GAL, FAT1, ADIPOQ, PMAIP1, ERG, IER3, TNF, RBL2, HSP90B1, CFLAR, ERBB3, LGALS3, MAPK8, SCN1A, NINL, AKR1C3, CXCR1, PTGS2, MAP3K14, DRD2, NFE2L2, CRIPTO, KDR, TCF7L2,
MGAT4A, TCL1A, TP73, CAMP, PNPLA3, IGFBP2, ANPEP, SYK, EIF2AK3, KIF2C, IFIH1, VEGFA, HAMP, UBR5, RELA, BCL2, HTR1A, PPARG, HSPB1, PIK3CA, MUC1, SLC40A1, RAPGEF3, NGF, TOP2A,
IDO1, MAPK1, FGF1, SPHK2, AREG, GSTK1, BMPR2, NCAM1, SCN9A, NAT2, HIF1A, MIR195, IGF1, AGTR1, PLCG2, SLC25A31, NANOG, PROM1, PLIN1, SIRT1, NFKB1, REPS2, SLC4A1, FGG, GSTP1,
NEK6, TGFBR2, ITGAV, SND1, KIT, SDC1, TNFRSF10A, POU5F1, LCK, PIK3R1, AR, MC1R, MIR130B, DMC1, ALDH1A1, SMAD7, MMP2, AURKB, IMPACT, DSG2, CRIM1, ANGPTL2, MAP2K7, EGFR, FGFR3,
PRKCZ, FTO, CD44, KMT2A, ALOX15, SPARC, INS, PRKAB1, S100A8, MIR222, TMPRSS15, CDH2, CACNA1A, PSMD7, BCL2L11, UGT2B17, RETN, CCNE2, NPHS2, IL13, GALNT14, SLC22A1, MIR495, STK11, BCL2A1,
KCNK2, HRAS, FGFR2, UGT2B15, NOTCH2, P2RY2, STAT5A, PIK3CD, CRYGD, SHH, GPX1, APOBEC3C, BIRC2, IFNB1, F7, WT1, ITGB3, MAPK14, BIRC5, HSD17B2, MIR27B, CHKA, PDCD1, PIK3CG, GRIA2,
RRM1, ABCC1, CDKN1B, SLC19A1, ANXA2, AKT1, F13A1, FUT8, NCOA1, HOXC11, KCNJ11, NEK11, MKI67, TERC, ESR2, YWHAZ, RB1, CYP21A2, ST14, DHFR, MIR145, CDKN1A, IL2, BCL10, FOLR1,
VKORC1, DVL1P1, TP53, REV3L, XBP1, SRC, SERPINE1, HLA-B, TK1, CASR, HLA-DRB4, CAT, VWF, PLG, MLH1, PECAM1, FCN3, CDK4, PEA15, ITGA2B, GRIA1, MYOD1, BCR, SCARB1, ESR1,
CHUK, STXBP3, TNFRSF10B, TCF3, ACE, C3, CCR5, NR5A2, MAPT, SPINK1, MET, MEN1, S100A11, GRIA3, CHEK2, MEPE, ABCB1, ALKBH7, GH1, PTEN, PDGFB, RPS6, PDGFD, HLA-DRB1, LPL,
BSG, SERPINB4, API5, SLC31A2, SKI, PTGER1, IGFBP1, BRAF, TXNRD2, TGFB1, ABCB4, IRF2, HLF, JUN, MMP8

Gene list: resistant
